# interstitial lung disease 1

Organism: Mus musculus
Source: Alliance of Genome Resources disease annotations
Evidence codes: IEA electronic annotation

An interstitial lung disease characterized by a progressive remodeling of the alveolar interstitium that has material basis in heterozygous mutation in the SFTPA1 gene on chromosome 10q22.

Associated genes (1):
- Sftpa1 (surfactant associated protein A1): implicated via orthology, IEA based on SFTPA1 (Hsa)

Identifier: DOID:0060941
Synonyms: ILD1; SFTPA1-RELATED CONDITION
Parent terms: is a autosomal dominant disease; is a autosomal recessive disease; is a interstitial lung disease
